Organism: Homo sapiens
Source: miEAA, miRPathDB Reactome mature

microRNAs (17):
hsa-miR-101-3p, hsa-miR-125b-5p, hsa-miR-126-3p, hsa-miR-152-3p, hsa-miR-15b-5p, hsa-miR-19a-3p, hsa-miR-21-5p, hsa-miR-218-1-3p, hsa-miR-433-3p, hsa-miR-451a, hsa-miR-4524a-5p, hsa-miR-4524b-5p, hsa-miR-494-3p, hsa-miR-503-5p, hsa-miR-590-5p, hsa-miR-646, hsa-miR-877-5p

microRNA set: Synthesis of PIPs at the plasma membrane
